Increased Monocyte Cell Number (MP:0000220)
Mus musculus, Enrichr library KOMP2 Mouse Phenotypes 2022

Set type: genes associated with a phenotype
Resource: https://www.mousephenotype.org/

Genes (107):
Abcb4, Abcc9, Agbl4, Ahnak, Aire, Ankfy1, Apbb1ip, Arhgef1, Arrdc4, Arvcf, Bach2, Bbs5, Bdkrb1, Bmp7, Bscl2, Btrc, Cacna2d1, Capza1, Cd19, Cd22, Cd74, Cib1, Clpp, Clptm1, Cog6,
Cpxm1, Crabp1, Cstb, Ctsa, Cxcl1, Cxcr2, Cxcr4, Dip2c, Dll1, Dph6, Epg5, Epx, Fbxl19, Fbxl8, Fzd1, Gabarapl2, Gatad2b, Gimap6, Gmds, Gsdmc, Herc1, Hexb, Itprid1, Katnal2, Kcne1,
Kcnk13, Lamp1, Lef1, Lepr, Lpin3, Lyn, Mcf2l, Mmp11, Morc3, Mtch2, Nexmif, Npc1, Otud3, Parvb, Pax6, Pik3ap1, Plau, Plce1, Pld4, Ppp1r14a, Ppp2r2b, Prkdc, Psma8, Rnase6, Rnaseh2a,
Rnf10, Rnf169, Rnf216, Cabp1, Scg5, Serping1, Setd5, Setx, Sfmbt2, Sh3tc1, Slc13a3, Slc15a3, Slc28a3, Rft1, Slc6a6, Snrnp200, Sox21, Spink6, Srpk3, Stat1, Stau2, Sun1, Tent5a, Tnip1, Trappc9,
Txnl1, Ube2e1, Usp22, Usp45, Wac, Zc3h12d, Zswim1
